# FOXJ1

Organism: Homo sapiens
Source: miEAA, TransmiR Transcription factors precursor

microRNAs (1):
- hsa-mir-449a
